# ZEB1

Organism: Homo sapiens
Source: miEAA, miRTarBase mature

microRNAs (43):
hsa-miR-205-5p, hsa-miR-539-5p, hsa-miR-591, hsa-miR-5010-3p, hsa-miR-144-3p, hsa-miR-147a, hsa-miR-1236-3p, hsa-miR-429, hsa-miR-19b-2-5p, hsa-miR-590-3p, hsa-miR-223-3p, hsa-miR-655-3p, hsa-miR-455-3p, hsa-miR-200a-3p, hsa-miR-629-5p, hsa-miR-494-3p, hsa-miR-4455, hsa-miR-2052, hsa-miR-130b-3p, hsa-miR-6818-5p, hsa-miR-335-5p, hsa-miR-2113, hsa-miR-409-3p, hsa-miR-150-5p, hsa-miR-23b-3p,
hsa-miR-200b-3p, hsa-miR-574-5p, hsa-miR-652-3p, hsa-miR-203a-3p, hsa-miR-484, hsa-miR-3149, hsa-miR-101-3p, hsa-miR-141-3p, hsa-miR-33b-5p, hsa-miR-200c-3p, hsa-miR-10b-5p, hsa-miR-19a-5p, hsa-miR-183-5p, hsa-miR-142-5p, hsa-miR-6867-5p, hsa-miR-96-5p, hsa-miR-19b-1-5p, hsa-miR-133a-3p
